PD181653
Homo sapiens, Probes & Drugs

Targets (4):
- HTR1A (5-hydroxytryptamine receptor 1A): cellular pActivity 7.2
- SLC6A2 (solute carrier family 6 member 2): cellular pActivity 6.38
- SLC6A3 (solute carrier family 6 member 3): cellular pActivity 6.55
- SLC6A4 (solute carrier family 6 member 4): cellular pActivity 5.75
